Organism: Homo sapiens
Source: miEAA, miRWalk GO mature

microRNAs (51):
- hsa-let-7b
- hsa-let-7b-5p
- hsa-let-7f-5p
- hsa-miR-1-3p
- hsa-miR-106b-5p
- hsa-miR-1226-3p
- hsa-miR-124-3p
- hsa-miR-125b-5p
- hsa-miR-130b-3p
- hsa-miR-155-5p
- hsa-miR-15a-5p
- hsa-miR-15b-5p
- hsa-miR-16-1-3p
- hsa-miR-16-5p
- hsa-miR-17-5p
- hsa-miR-183-5p
- hsa-miR-193b-3p
- hsa-miR-195-5p
- hsa-miR-196a-5p
- hsa-miR-196b-5p
- hsa-miR-19a-3p
- hsa-miR-19b-1-5p
- hsa-miR-19b-3p
- hsa-miR-20a-5p
- hsa-miR-21-5p
- hsa-miR-26b-5p
- hsa-miR-296-5p
- hsa-miR-302a-3p
- hsa-miR-302c-3p
- hsa-miR-32-5p
- hsa-miR-320a-3p
- hsa-miR-335-5p
- hsa-miR-338-3p
- hsa-miR-34a-5p
- hsa-miR-34b-3p
- hsa-miR-365a-3p
- hsa-miR-374b-5p
- hsa-miR-424-5p
- hsa-miR-425-5p
- hsa-miR-449a
- hsa-miR-503-5p
- hsa-miR-520b-3p
- hsa-miR-590-3p
- hsa-miR-652-3p
- hsa-miR-7-5p
- hsa-miR-769-5p
- hsa-miR-877-3p
- hsa-miR-9-5p
- hsa-miR-92a-3p
- hsa-miR-93-5p
- hsa-miR-96-5p

microRNA set: GO0033327 leydig cell differentiation
